GO term: L-threonine metabolic process
Species: Candidozyma auris
Database: Gene Ontology annotations
Description: The chemical reactions and pathways involving threonine (2-amino-3-hydroxybutyric acid), a polar, uncharged, essential amino acid found in peptide linkage in proteins.
Identifier: GO:0006566
Synonyms: threonine metabolism
Parent terms: is a proteinogenic amino acid metabolic process
Child terms with annotated genes: L-threonine biosynthetic process (1)
Aspect: biological process
Evidence codes: IEA electronic annotation

Genes annotated directly (2):
- CJI97_001157: acts upstream of or within, IEA
- B9J08_001447: acts upstream of or within, IEA

Further genes annotated to more specific terms (1):
CJI97_003721
